Gene list: nuclear chromosome part (GO:0044454)
Species: Danio rerio
Database: FishEnrichr library GO Cellular Component 2018
Set type: genes annotated to a Gene Ontology cellular component

Genes (160):
anp32e asxl1 asxl2 aurka aurkb blm brca2 brms1 brms1la brms1lb brpf1 bub1 bub1ba bub1bb cdk12 cdk13 cdk9 clocka cops9 cpsf6 dclre1a dclre1b dclre1c dffa dffb
dna2 dpf1 dpf2 dpf2l dpf3 dsn1 eme1 eme2 fbxl6 gins1 gins2 gins4 h2ax h2ax1 h2az2a h2az2b hat1 hira hist1h2a1 hist1h2a10 hist1h2a5 hist2h2l ino80 ino80c jun
junba junbb jund june kat5a kat5b kat6a kat6b kat7a kat7b kat8 kdm1a kdm6a kdm6al kdm6ba kdm6bb klhdc3 lrwd1 macroh2a1 macroh2a2 mcmbp mef2aa mef2ab mef2b mef2ca
mef2cb mef2d mei4 mis12 mis18bp1 mlh1 mms22l mre11a nbn ncapd2 ncapd3 ncaph ndc80 nfrkb nipbla nipblb nuf2 nuggc orc1 orc2 orc3 orc4 orc5 orc6 phf10
phf12a phf12b pola1 pola2 pold1 pold2 pole pole2 pole3 polr3g polr3gla polr3glb pot1 prim1 prim2 rad17 rad21a rad21b rad21l1 rad50 rec8b rpa1 rsf1a rsf1b ruvbl1
ruvbl2 sap130a sap130b setd3 sfr1 si:ch1073-153i20 si:ch211-113a14 si:ch211-161h7 si:dkey-28b4 smarcal1 srcap stn1 suds3 swi5 tbx16 tbxta telo2 terb1 terb2 tfpt timeless tipin tonsl ube2a ube2al
ube2b uhrf1 wdhd1 wrnip1 xrcc5 xrcc6 yy1a yy1b znhit1 zranb3
